Organism: Homo sapiens
Source: Rat Genome Database disease ontology annotations
Evidence codes: IAGP association of genotype and phenotype

Genes annotated directly (1):
- TFE3 (transcription factor binding to IGHM enhancer 3): IAGP from ClinVar; IAGP from OMIM

Disease: Renal Cell Carcinoma, Xp11-Associated
Identifier: DOID:9006749
Synonyms: RCCX1
Parent terms: is a renal cell carcinoma
